negative regulation of antigen processing and presentation of peptide antigen via MHC class II
Homo sapiens, Gene Ontology annotations

Any process that stops, prevents, or reduces the frequency, rate, or extent of antigen processing and presentation of peptide antigen via MHC class II.

Identifier: GO:0002587
Synonyms: down regulation of antigen processing and presentation of peptide antigen via MHC class II; down-regulation of antigen processing and presentation of peptide antigen via MHC class II; downregulation of antigen processing and presentation of peptide antigen via MHC class II; negative regulation of peptide antigen processing and presentation via MHC class II
Parent terms: is a negative regulation of antigen processing and presentation of peptide or polysaccharide antigen via MHC class II; is a negative regulation of antigen processing and presentation of peptide antigen; is a regulation of antigen processing and presentation of peptide antigen via MHC class II
Regulates: negatively regulates antigen processing and presentation of peptide antigen via MHC class II
Aspect: biological process
Evidence codes: IDA direct assay

Genes annotated directly (2):
- HLA-DOB (major histocompatibility complex, class II, DO beta): involved in, IDA PMID:22733780
- HLA-DOA (major histocompatibility complex, class II, DO alpha): involved in, IDA PMID:22733780
